Structure: rhombomere 1 mantle layer
Species: Mus musculus
Database: Alliance of Genome Resources curated wild-type expression
Identifier: EMAPA:16921
Parent terms: is a rhombomere mantle layer; part of rhombomere 1 lateral wall
Aspect: anatomical structure

Genes expressed here (1):
- Phox2b (paired-like homeobox 2b): (TS17, RNA in situ) PMID:16628617
